xeroderma pigmentosum group G
Xenopus laevis, Alliance of Genome Resources disease annotations

A xeroderma pigmentosum that has material basis in homozygous or compound heterozygous mutation in the ERCC5 gene on chromosome 13q33.

Identifier: DOID:0110849
Synonyms: xeroderma pigmentosum, complementation group G; XP7; XPG; XPGC; XP, group G
Parent terms: is a xeroderma pigmentosum
Evidence codes: IEA electronic annotation

Associated genes (1):
- ercc5.L (excision repair cross-complementation group 5 L homeolog): implicated via orthology, IEA based on ERCC5 (Hsa)
